Organism: Caenorhabditis elegans
Source: Gene Ontology annotations
Aspect: biological process
Evidence codes: IBA biological aspect of ancestor

Genes annotated directly: involved in, IBA (5):
nmt-1, pacs-1, tag-123, Y41D4A.4, ZK858.6

Further genes annotated to more specific terms (56):
- agr-1 (Agrin)
- arl-13 (ADP-ribosylation factor-like protein 13B)
- arl-5 (ADP-ribosylation factor-like protein 5)
- bbs-8 (Tetratricopeptide repeat protein 8)
- ccd-5 (C2 domain-containing protein)
- D1069.3 (COP9 signalosome complex subunit 3;Hyccin)
- daf-10 (Intraflagellar transport protein 122 homolog)
- daf-25 (Dauer abnormal formation protein 25)
- dct-14 (DAF-16/FOXO Controlled, germline Tumor affecting)
- dhhc-3 (Palmitoyltransferase)
- dlg-1 (Disks large homolog 1)
- dyf-1 (Tetratricopeptide repeat protein 30 homolog)
- efr-3 (Protein EFR3 homolog)
- ego-2 (BRO1 domain-containing protein)
- erm-1 (Moesin/ezrin/radixin homolog 1)
- frm-3 (FYVE, RhoGEF and PH domain-containing protein 6;Moesin/ezrin/radixin homolog 1)
- K07C11.10 (BBSome-interacting protein 1)
- lin-10 (Protein lin-10)
- lin-2 (Protein lin-2)
- lin-46 (MoeA N-terminal and linker domain-containing protein)
- lin-7 (Protein lin-7 homolog)
- magu-2 (MAGUK p55 subfamily member 5)
- mgrn-1 (RING-type E3 ubiquitin transferase)
- mks-5 (Protein fantom)
- moc-1 (MoaB/Mog domain-containing protein)
- npp-1 (Nucleoporin Nup54 alpha-helical domain-containing protein)
- npp-8 (Nucleoporin Nup133/Nup155-like C-terminal domain-containing protein;Nucleoporin Nup133/Nup155-like N-terminal domain-containing protein;Nucleoporin_N domain-containing protein)
- nrfl-1 (Na(+)/H(+) exchange regulatory cofactor-like protein nrfl-1)
- nsf-1 (Vesicle-fusing ATPase)
- odr-4 (Odorant response abnormal protein 4)
- osm-12 (BBSome complex member bbs-7)
- phaf-1 (PHAF1 protein T01G9.2)
- pkc-3 (Protein kinase C-like 3)
- ppfr-4 (Serine/threonine-protein phosphatase 4 regulatory subunit ppfr-4)
- prx-19 (Putative peroxisomal biogenesis factor 19)
- prx-3 (Peroxisomal biogenesis factor 3)
- R12B2.2 (Golgin-45)
- rab-6.2 (Ras-related protein rab-6.2)
- rei-1 (Guanine nucleotide exchange factor rei-1)
- rme-1 (Dynamin-type G domain-containing protein)
- rme-8 (J domain-containing protein)
- snx-1 (PX domain-containing protein)
- syd-2 (Liprin-alpha)
- T03F1.12 (Protein SYS1 homolog)
- tsp-12 (Tetraspanin-12)
- tsp-20 (Tetraspanin)
- ttc-7 (TPR_REGION domain-containing protein;Tetratricopeptide repeat protein 7 N-terminal domain-containing protein)
- tub-1 (Tubby protein homolog 1)
- unc-101 (AP-1 complex subunit mu-1-I;MHD domain-containing protein)
- unc-104 (Kinesin-like protein unc-104)
- unc-11 (Phosphatidylinositol-binding clathrin assembly protein unc-11)
- vps-35 (Vacuolar protein sorting-associated protein 35)
- vps-4 (vesicle-fusing ATPase)
- Y47G6A.18 (Golgi phosphoprotein 3 homolog sauron)
- Y54E10BR.2 (ADP-ribosylation factor-related protein 1)
- Y57G11C.22 (PRKCA-binding protein)

GO term: protein localization to membrane
A process in which a protein is transported to, or maintained in, a specific location in a membrane.
Identifier: GO:0072657
Synonyms: protein localisation in membrane; protein localization in membrane
Parent terms: is a intracellular protein localization; is a localization within membrane
Child terms with annotated genes: protein localization to nuclear inner membrane (2); receptor clustering (9); protein import into peroxisome membrane (2); protein localization to plasma membrane (19); protein localization to Golgi membrane (2); protein localization to basolateral plasma membrane (7); protein localization to ciliary membrane (9); protein localization to postsynaptic membrane (6); protein localization to microvillus membrane (3)
